GO term: tetrapyrrole biosynthetic process
Species: Pseudomonas aeruginosa PAO1
Database: Gene Ontology annotations
Description: The chemical reactions and pathways leading to the formation of tetrapyrroles, natural pigments containing four pyrrole rings joined by one-carbon units linking position 2 of one pyrrole ring to position 5 of the next.
Identifier: GO:0033014
Synonyms: tetrapyrrole anabolism; tetrapyrrole biosynthesis; tetrapyrrole formation; tetrapyrrole synthesis
Parent terms: is a biosynthetic process; is a tetrapyrrole metabolic process
Child terms with annotated genes: porphyrin-containing compound biosynthetic process (20); cobalamin biosynthetic process (22)
Aspect: biological process
Evidence codes: IEA electronic annotation

Genes annotated directly: involved in, IEA (5):
- hemA (glutamyl-tRNA reductase)
- hemC (porphobilinogen deaminase)
- hemL (glutamate-1-semialdehyde aminotransferase)
- hemD (uroporphyrinogen-III synthase)
- hemB (delta-aminolevulinic acid dehydratase)

Further genes annotated to more specific terms (37):
- PA0113 (protoheme IX farnesyltransferase)
- cobU (nicotinate-nucleotide--dimethylbenzimidazole phosphoribosyltransferase)
- nirN (cytochrome C)
- PA0112 (hypothetical protein)
- cobC (threonine-phosphate decarboxylase)
- nirD (assimilatory nitrite reductase small subunit)
- cobH (precorrin-8X methylmutase)
- cobA (uroporphyrin-III C-methyltransferase)
- PA2947 (hypothetical protein)
- PA0510 (uroporphyrin-III C-methyltransferase)
- hemN (oxygen-independent coproporphyrinogen-III oxidase)
- cobM (precorrin-4 C(11)-methyltransferase)
- cbiD (cobalt-precorrin-5B C(1)-methyltransferase)
- cobJ (precorrin-3 methylase CobJ)
- cobL (precorrin-6y-dependent methyltransferase CobL)
- PA0386 (coproporphyrinogen III oxidase)
- hemF (coproporphyrinogen III oxidase)
- nirJ (heme d1 biosynthesis protein NirJ)
- nirL (heme d1 biosynthesis protein NirL)
- PA2909 (cobalt-precorrin-6x reductase)
- cobQ (cobyric acid synthase)
- cyoE2
- cysG (siroheme synthase)
- cobB (hydrogenobyrinate a,c-diamide synthase)
- cobP (bifunctional adenosylcobinamide kinase/adenosylcobinamide-phosphate guanylyltransferase)
- cobD (cobalamin biosynthesis protein CobD)
- cobI (precorrin-2 C(20)-methyltransferase)
- purC (phosphoribosylaminoimidazole-succinocarboxamide synthase)
- PA2945 (cobalamin biosynthesis protein CobW)
- hemE (uroporphyrinogen decarboxylase)
- cobS
- PA0512 (heme d1 biosynthesis protein NirH)
- PA0513 (heme d1 biosynthesis protein NirG)
- PA4399 (hypothetical protein)
- cobN (cobaltochelatase subunit CobN)
- cobO (cob(I)yrinic acid a,c-diamide adenosyltransferase)
- hemH (ferrochelatase)
